microRNA: hsa-miR-302c-3p
Species: Homo sapiens
Database: ENCORI (starBase), predicted sites supported by Argonaute CLIP-seq

Targets (2020):
AAK1, ABCA1, ABCE1, ABCG1, ABHD10, ABHD12, ABHD2, ABHD3, ABI2, ABL2, ABLIM1, ABRAXAS2, AC073612.1, AC093884.1, AC099811.2, AC104452.1, AC120057.2, AC132217.2, ACADSB, ACADVL, ACBD3, ACBD5, ACOX1, ACSL4, ACTL6A,
ACTR10, ACTR1B, ACVR2B, ACVRL1, ADAM19, ADAM9, ADAR, ADARB1, ADCY2, ADCY6, ADD1, ADIPOR2, ADORA2B, ADPRHL1, ADRB1, AEBP2, AEN, AGFG2, AGO1, AHNAK, AHR, AHRR, AIMP2, AKAP1, AKAP11,
AKAP5, AKAP9, AKIRIN1, AKR7A2, AKT1, AKTIP, AL031708.1, AL121758.1, AL135905.2, AL136295.5, AL162417.1, AL445685.3, AL603832.3, ALCAM, ALDH1A3, ALDH1L2, ALDH5A1, ALG6, ALKBH5, ALPP, AMOTL1, AMPD2, ANGEL2, ANK2, ANKFY1,
ANKIB1, ANKMY2, ANKRD13C, ANKRD17, ANKRD29, ANKRD50, ANKRD52, ANKRD54, ANKRD9, ANO6, AP001273.2, AP1G1, AP1S3, AP2B1, AP5B1, AP5S1, APCDD1, APH1A, APMAP, APP, APPBP2, APPL1, AQP1, AREL1, ARF3,
ARFGAP2, ARFGEF2, ARFGEF3, ARHGAP12, ARHGAP18, ARHGAP24, ARHGAP29, ARHGAP31, ARHGAP35, ARHGAP42, ARHGAP5, ARHGEF17, ARHGEF18, ARHGEF3, ARID4A, ARID4B, ARID5B, ARIH1, ARK2N, ARL1, ARL13B, ARL4A, ARL4C, ARL6IP1, ARL8B,
ARMC5, ARMC8, ARMH3, ARNT2, ARPP19, ARPP21, ASAP1, ASAP2, ASB1, ASB6, ASF1A, ASF1B, ASH1L, ATAD2, ATE1, ATF5, ATF7, ATG101, ATG12, ATG16L1, ATG2A, ATG2B, ATL3, ATM, ATMIN,
ATP11B, ATP13A3, ATP1B3, ATP2B1, ATP2B4, ATP2C1, ATP6V0A2, ATP6V0E1, ATP6V1D, ATP8B1, ATRN, ATXN1, ATXN3, AVL9, AZGP1, AZIN1, B4GALT3, BACE1, BACH1, BAG5, BAHD1, BAMBI, BARX2, BAZ1B, BAZ2A,
BBIP1, BCCIP, BCL11A, BCL11B, BCL2L11, BCL2L2, BCL6, BCL7A, BCOR, BDKRB2, BECN1, BEND4, BEND7, BFAR, BHLHE41, BICD2, BIRC5, BIRC6, BLCAP, BMP6, BMPR2, BNC2, BNIP2, BNIP3L, BRF1,
BRI3BP, BRMS1L, BROX, BRWD1, BSCL2, BTBD1, BTBD10, BTBD7, BTF3L4, BTG1, BTG3, BTN3A1, BUD23, C11orf58, C18orf32, C1QTNF6, C22orf39, C2CD2, C3orf52, C5, C5orf24, C6orf120, C9orf40, CAAP1, CABLES1,
CACUL1, CADM2, CALCOCO2, CALD1, CALM1, CALU, CAMK2D, CAMK2N1, CAMK2N2, CAMSAP2, CAMTA1, CAMTA2, CAND1, CANX, CAPN15, CAPN7, CAPNS1, CAPRIN1, CAPRIN2, CAPZA1, CARD8, CARHSP1, CARNMT1, CASP2, CASP7,
CASP8, CAV1, CBFB, CBLL1, CBX1, CBX7, CCDC137, CCDC14, CCDC25, CCDC3, CCDC47, CCDC6, CCDC71L, CCDC93, CCND1, CCND2, CCNG2, CCNJ, CCP110, CCS, CCSAP, CCSER2, CD109, CD164, CD320,
CD44, CD46, CD69, CD99L2, CDC23, CDC25A, CDC37L1, CDC40, CDC42BPB, CDC42EP3, CDC42SE2, CDC50A, CDCA7L, CDCA8, CDH13, CDK2, CDK2AP2, CDK6, CDKN1A, CDKN2AIP, CDKN2B, CDS1, CDV3, CEBPZOS, CELF1,
CELF2, CELSR2, CEMIP2, CENPN, CENPQ, CEP120, CEP164, CEP170, CEP170B, CEP350, CEP55, CEP57, CEP97, CERS6, CFL2, CFLAR, CHAF1A, CHD2, CHD9, CHERP, CHIC1, CHML, CHMP3, CHRM2, CHRM3,
CHRNA2, CHST3, CHURC1, CIB2, CIP2A, CIPC, CIT, CITED2, CLCC1, CLCN6, CLDN12, CLIC4, CLIP4, CLOCK, CLSTN1, CLUH, CMKLR1, CMPK1, CMTM3, CMTM4, CMTM6, CMTR2, CNIH1, CNNM3, CNOT12,
CNOT4, CNOT6, CNOT6L, CNOT7, CNOT9, CNTNAP2, COA5, COG5, COL4A2, COL4A4, COL9A3, COMMD6, COMMD7, COPS8, COQ7, COQ9, COX10, COX20, COX7A2L, CPD, CPEB2, CPNE1, CPOX, CR2, CRAMP1,
CRCP, CREB1, CREB3L2, CREB5, CREBRF, CREBZF, CRIM1, CRK, CRKL, CROT, CRTC2, CRY2, CRYAB, CRYBG3, CSDE1, CSGALNACT1, CSNK1A1, CSNK1G1, CSRNP1, CSRNP3, CSTB, CTBP1, CTDSPL, CTH, CTSA,
CTSB, CTSS, CUL1, CUL3, CUX1, CUX2, CX3CL1, CXCL6, CXCL8, CYB5B, CYB5R3, CYB5R5, CYBRD1, CYP26B1, DAB2, DAD1, DAZAP2, DCAF5, DCAF7, DCAF8, DCBLD2, DCLRE1B, DCTN4, DCUN1D1, DCUN1D3,
DCUN1D4, DDHD1, DDI2, DDIAS, DDOST, DDX20, DDX3X, DDX3Y, DDX5, DDX56, DDX6, DEDD, DEF8, DEK, DENND10, DENND11, DENND2C, DENND5B, DERL2, DFFA, DGCR8, DHDDS, DHX40, DICER1, DIDO1,
DIS3, DKK1, DKK3, DLG3, DLG5, DMRT3, DMRTA2, DNAJA2, DNAJB9, DNAJC27, DNAJC5, DNAJC9, DNASE2, DNM1L, DPP8, DPYSL2, DST, DSTYK, DTWD2, DTX3L, DUS4L-BCAP29, DUSP2, DUSP22, DUSP3, DUT,
DYNC1LI2, DYNLT1, DYNLT3, DYRK2, E2F1, E2F2, E2F3, E2F7, ECT2, EDA2R, EDEM1, EEF2K, EEIG1, EEIG2, EFCAB14, EFNB1, EFR3A, EGFR, EGLN3, EHD4, EID2B, EIF1AD, EIF2S1, EIF3M, EIF4B,
EIF4EBP2, EIF4G2, EIF5A2, ELAVL2, ELK3, ELK4, ELOA, ELOVL6, EMC1, EMC4, EMG1, EML4, EMSY, ENDOD1, ENPP4, ENPP5, ENTPD5, EP400, EPAS1, EPC2, EPDR1, EPHA2, EPHA4, EPHA7, EPHB4,
EPS8, ERBB3, ERBIN, ERCC4, ERCC6, EREG, ERGIC1, ERO1B, ERP29, ESR1, ESRP1, ETF1, ETNK1, EXOC4, EXOC8, EXPH5, EZH1, EZH2, EZR, F2R, F2RL1, F3, FAABTP, FAF2, FAM110C,
FAM117A, FAM120A, FAM120C, FAM13A, FAM13B, FAM168A, FAM168B, FAM169A, FAM177A1, FAM199X, FAM219B, FAM222B, FAM3A, FAM3C, FAM78A, FAM8A1, FANCM, FASTK, FBH1, FBLN1, FBXL18, FBXL3, FBXL5, FBXO10, FBXO11,
FBXO21, FBXO28, FBXO31, FBXO45, FBXW11, FCHO2, FEM1B, FEM1C, FEZ2, FGD4, FGFR1, FHIP2A, FHIP2B, FILIP1L, FITM2, FJX1, FKBP14, FKBP9, FKTN, FMNL2, FMNL3, FMR1, FN1, FNBP1L, FNDC3A,
FNDC3B, FNIP1, FOXA1, FOXF2, FOXJ2, FOXJ3, FOXK2, FOXO3, FOXP1, FOXQ1, FOXRED2, FRMD4A, FRMD6, FRS2, FRYL, FXR1, FYCO1, FZD3, FZD4, FZD6, G3BP1, G3BP2, GAB1, GABARAP, GABPB1,
GABRA1, GADD45B, GAK, GALK2, GALNT17, GALNT3, GALNT4, GAN, GAS1, GAS7, GATAD1, GATAD2B, GATC, GATD1, GBF1, GBP3, GCC2, GCNT3, GCNT4, GDAP1, GDAP2, GDF11, GDNF, GEN1, GFAP,
GHITM, GID4, GID8, GIGYF1, GIGYF2, GIMAP1-GIMAP5, GIMAP5, GIMAP8, GINM1, GINS1, GINS4, GIPC2, GIT2, GK5, GLCE, GLE1, GLO1, GLUL, GMCL1, GMFB, GNB4, GNB5, GNG12, GNL3L, GNPDA2,
GNPTAB, GNS, GOLGA1, GOLGA3, GOLGA7, GOLM1, GOLM2, GOPC, GOSR1, GP2, GPAM, GPATCH8, GPBP1, GPR107, GPR12, GPR137B, GPR137C, GPR157, GPR158, GPR176, GPR180, GRAMD1A, GRHL1, GRHL2, GRIN2A,
GRK3, GSE1, GTPBP10, GTPBP4, GUCD1, GUCY1A1, GUCY1A2, H1-0, H2AZ2, H2BC3, HABP4, HACD3, HADHB, HAPSTR1, HAUS5, HAUS6, HAUS8, HBP1, HEATR5A, HECA, HECTD2, HEG1, HELLS, HELZ2, HEY2,
HIC2, HIF1A, HIF1AN, HIP1R, HIPK3, HIRA, HIVEP2, HK1, HMBOX1, HMGA2, HMGB3, HMGN3, HNRNPUL1, HNRNPUL2, HNRNPUL2-BSCL2, HOOK3, HOXA6, HOXB3, HOXD8, HP1BP3, HPGD, HPS5, HSD17B11, HSD17B7, HSP90AA1,
HSPA13, HSPA4L, HSPA8, HTD2, HYCC1, HYCC2, ICMT, IER3IP1, IFNAR1, IFNAR2, IFNLR1, IGDCC3, IGF1R, IGF2, IGF2BP1, IGF2R, IGHMBP2, IKBIP, IKZF2, IL1RAP, ILF3, IMPDH1, INHBB, INHBE, INO80,
INO80D, INPP5F, INTS14, INTS6, INTS6L, IP6K1, IPCEF1, IPO5, IPO7, IPO8, IPO9, IQSEC1, IQSEC2, IRAK2, IRF1, IRF2, IRF2BP1, IRF2BP2, IRF8, IRF9, IRGQ, IRX4, ITCH, ITFG1, ITGA11,
ITGA2, ITGA4, ITGB3, ITGB8, ITPKB, ITPR1, ITPRID2, ITPRIPL2, JAK1, JAKMIP1, JCAD, JOSD1, JPT1, JPT2, JRK, JUNB, KAT6A, KATNAL1, KBTBD2, KBTBD6, KCNJ8, KCNN2, KCTD10, KCTD20, KDM1B,
KDM2A, KDM5B, KDM6B, KEAP1, KHK, KIAA0513, KIAA1191, KIAA1671, KIF11, KIF13A, KIF14, KIF16B, KIF1A, KIF1B, KIF23, KIF3B, KIF3C, KIF5A, KIRREL1, KIT, KLF10, KLF11, KLF3, KLHDC10, KLHL12,
KLHL15, KLHL2, KLHL20, KLHL24, KLHL28, KLHL42, KMT2A, KMT2B, KMT2C, KMT2E, KMT5B, KPNA1, KPNA2, LAMC1, LAMP1, LAMP2, LAMP3, LAMTOR5, LANCL1, LAPTM4A, LARP1, LARP1B, LARP4, LARP4B, LASP1,
LATS2, LCLAT1, LCOR, LCORL, LDLR, LDLRAD3, LDLRAP1, LEFTY1, LEFTY2, LETMD1, LGALSL, LGR4, LHFPL2, LIF, LIMA1, LIMD1, LIMK1, LIN52, LIN7B, LIN7C, LIPT1, LLGL1, LMAN1, LNPEP, LNX2,
LONP2, LPCAT2, LPGAT1, LPXN, LRATD2, LRIG1, LRP6, LRPAP1, LRPPRC, LRRC57, LRRC58, LSM14B, LTAP1, LTBP2, LTV1, LUC7L2, LUZP1, LUZP2, LYPD6, LYSMD3, M6PR, MAB21L1, MAK16, MAL2, MALT1,
MAML1, MAML3, MAN1A1, MAN1C1, MAP1B, MAP3K1, MAP3K12, MAP3K14, MAP3K2, MAP3K20, MAP3K3, MAP3K5, MAP3K7, MAP3K9, MAP4, MAP4K4, MAP7, MAPK1, MAPK6, MAPK7, MAPK9, MAPKAPK2, MAPRE1, MAPRE3, MARCHF5,
MARCHF7, MARCHF8, MARK2, MAST2, MASTL, MAT2A, MAT2B, MATCAP2, MBD2, MBD5, MBNL1, MBNL2, MBNL3, MBOAT2, MCC, MCCC2, MCL1, MCM3, MCM7, MDFIC, MDM2, MDM4, MECP2, MED12L, MED13L,
MED14, MED17, MED28, MED9, MEF2A, MEGF9, METTL14, METTL3, METTL4, MEX3B, MEX3D, MFAP3L, MFAP5, MFF, MFN2, MFSD8, MGA, MGAT4A, MICU1, MID1, MIDN, MIER2, MIER3, MIGA1, MIGA2,
MIMS1, MINDY2, MINK1, MIOS, MKLN1, MKNK2, MKRN1, MKRN3, MLLT1, MLLT10, MLLT6, MLXIP, MMD, MME, MMP14, MMP2, MMP3, MNT, MOB1B, MON2, MORF4L1, MOSPD2, MPDU1, MPZL1, MPZL2,
MRE11, MRI1, MRPL17, MRPL18, MRPL19, MRPL24, MRPL43, MRPS16, MRPS25, MSANTD4, MSL1, MSMO1, MSTO1, MTCL2, MTDH, MTERF4, MTF1, MTFR2, MTHFR, MTMR3, MTMR4, MTPAP, MTPN, MTUS1, MVK,
MXD1, MXI1, MYBL1, MYCBP2, MYCN, MYH10, MYL12B, MYLK, MYNN, MYO19, MYO1C, MYO5C, MYO9A, MYSM1, MYT1L, N4BP1, NAA25, NAA40, NAA50, NAB1, NABP1, NAGK, NAGPA, NAV2, NBEA,
NBEAL2, NBL1, NCAPG2, NCEH1, NCKAP5, NCOA3, NCOA7, NCR3LG1, NDEL1, NDUFAF3, NECAP1, NECTIN1, NEDD4, NEDD4L, NEO1, NETO2, NF2, NFAT5, NFIA, NFIB, NFYA, NHLRC3, NHSL3, NIBAN1, NICN1,
NIN, NIPA1, NIPAL1, NKIRAS1, NKX3-1, NLGN2, NNAT, NNT, NOL7, NOVA1, NPAS2, NPAT, NPC2, NPHP3, NPM1, NPTX1, NPTXR, NR1D2, NR2C1, NR2C2, NR2F2, NR3C1, NR4A2, NR4A3, NRBP1,
NREP, NRP2, NSD2, NT5E, NTM, NTN4, NUAK1, NUDT11, NUFIP2, NUP205, NUP43, NUP58, NUP62, NXF1, NXPE3, OCRL, OGA, OGT, OLIG1, ORAI1, ORMDL3, OSR2, OSTM1, OTUD1, OTUD4,
OTUD7B, OTULIN, OTX1, OXR1, P2RX4, PAFAH1B1, PAFAH1B2, PAK2, PALLD, PALM, PALM2AKAP2, PALS1, PAM, PAN3, PANK2, PANK3, PANX1, PAPOLA, PARD6B, PARP1, PAWR, PAX6, PBK, PBRM1, PBX3,
PCDHAC1, PCMTD1, PDCD2, PDCD4, PDCD6-AHRR, PDE4D, PDGFB, PDGFRA, PDIK1L, PDK3, PDLIM5, PDPK1, PDPN, PDPR, PDRG1, PDS5A, PDZD11, PEAK1, PEAR1, PECAM1, PEX5L, PFKFB3, PFKP, PFN2, PGAP1,
PGAP6, PGM2L1, PGM5, PGP, PGRMC1, PHACTR2, PHACTR4, PHC3, PHF1, PHF14, PHF2, PHF23, PHF6, PHIP, PHLPP2, PHTF2, PHYHIPL, PI4K2A, PIAS2, PIGA, PIGK, PIGM, PIGS, PIK3C2A, PIK3R1,
PIKFYVE, PIP4K2A, PIP4P1, PKD1, PKD2, PKIA, PKMYT1, PKN2, PKNOX1, PLAG1, PLAGL2, PLCB1, PLEKHA3, PLPP3, PLSCR4, PLXNA1, PLXNA2, PLXND1, PNKD, PNPLA3, POC1B-GALNT4, POFUT1, POGLUT3, POGZ, POLD3,
POLE3, POLE4, POLK, POLQ, POLR3G, POLR3H, PON2, POU2F1, PPARA, PPIG, PPM1L, PPP1R15B, PPP1R16B, PPP1R21, PPP1R26, PPP1R3B, PPP1R3D, PPP1R8, PPP1R9B, PPP2R2A, PPP3CA, PPP3R1, PPP4R2, PPP4R3B, PPP6C,
PPP6R2, PPP6R3, PREX1, PRKAA1, PRKAB2, PRKACB, PRKAR1A, PRKAR2B, PRKCB, PRNP, PROSER3, PROX1, PRPF4, PRPF40A, PRR15, PRRG1, PRRG4, PRRT3, PRRX1, PRSS23, PSAT1, PSD, PSD3, PSIP1, PSMB2,
PSME4, PTAR1, PTCH1, PTDSS1, PTEN, PTGFRN, PTK2, PTP4A1, PTP4A2, PTPA, PTPDC1, PTPN3, PTPN4, PTPN9, PTPRD, PTPRG, PTPRT, PUDP, PURA, PURB, PXDN, PXYLP1, QDPR, QKI, QNG1,
R3HDM1, RAB10, RAB11A, RAB11FIP1, RAB11FIP4, RAB11FIP5, RAB12, RAB22A, RAB23, RAB31, RAB35, RAB3B, RAB5B, RAB5C, RAB8A, RAB8B, RABEP1, RABGAP1, RAD18, RAD23B, RAI14, RALGDS, RAN, RAP2C, RAPGEF2,
RAPGEF5, RASAL2, RASD1, RASGEF1A, RASL11B, RASSF2, RB1, RBAK, RBBP6, RBBP7, RBBP9, RBFOX1, RBL1, RBL2, RBM12B, RBM25, RBM47, RBMXL1, RBSN, RC3H2, RCAN1, RCAN3, RCCD1, RDH11, RDX,
REEP3, REEP5, RELA, RELL1, REPIN1, REST, RETREG3, REV1, REV3L, RFX3, RGL1, RGMB, RGP1, RGS4, RHOC, RHOF, RIC8A, RICTOR, RIT1, RLIM, RNASEL, RND3, RNF128, RNF141, RNF145,
RNF149, RNF150, RNF169, RNF31, RNF38, RNF44, RNF6, RNH1, RNMT, RO60, ROCK2, RORA, RORB, RORC, RPA2, RPL13A, RPL17-C18orf32, RPL27A, RPL37, RPN1, RPP14, RPRD1B, RPRD2, RPS6KA2, RPS6KA3,
RPS6KA5, RRAGD, RRM2, RRN3, RRP1B, RSBN1, RSBN1L, RSF1, RSL1D1, RSRC2, RSRP1, RTL10, RTL6, RTL8A, RTN1, RUBCN, RUFY2, RUNDC1, S100A4, S1PR1, SACM1L, SACS, SAMD10, SAMD12, SAMD8,
SAMD9L, SAMTOR, SAP30BP, SAR1B, SASH1, SATB2, SBNO1, SC5D, SCAMP2, SCAMP5, SCARA5, SCLY, SCML2, SCP2, SDC1, SDC2, SEC16A, SEC22C, SEC23A, SEC23IP, SECISBP2L, SELENOI, SEMA3C, SEMA4B, SEMA7A,
SENP1, SEPTIN2, SEPTIN9, SERINC1, SERP1, SERPINE1, SERTAD2, SESN2, SET, SETD5, SETD7, SFMBT1, SFT2D1, SFT2D2, SFXN2, SFXN5, SGK3, SGMS1, SGSM2, SGTB, SH2B3, SH3BGRL2, SH3BP4, SH3BP5, SH3GLB1,
SH3PXD2A, SHANK2, SHCBP1, SHMT2, SHOC2, SHTN1, SIK1, SIK3, SIKE1, SIN3B, SIRPA, SIRT2, SIRT3, SKA2, SKI, SKIDA1, SLAIN1, SLAIN2, SLC10A7, SLC16A6, SLC16A9, SLC17A5, SLC22A23, SLC22A5, SLC24A3,
SLC25A12, SLC25A36, SLC25A39, SLC25A44, SLC29A2, SLC2A3, SLC2A4, SLC2A4RG, SLC30A10, SLC30A7, SLC33A1, SLC35D1, SLC35E1, SLC35F5, SLC36A1, SLC38A1, SLC39A6, SLC40A1, SLC41A1, SLC45A4, SLC46A1, SLC46A3, SLC4A7, SLC50A1, SLC5A3,
SLC60A2, SLC67A2, SLC6A11, SLC6A8, SLC7A1, SLC7A11, SLC7A2, SLC7A5, SLF2, SLK, SLTM, SMAD5, SMAD6, SMAD7, SMAD9, SMARCC2, SMCR8, SMG1, SMG7, SMIM12, SMNDC1, SMOC1, SMYD2, SNIP1, SNPH,
SNRK, SNTB2, SNX11, SNX12, SNX16, SNX25, SNX5, SNX8, SNX9, SOBP, SOCS5, SOCS6, SOD2, SON, SOS1, SOWAHC, SOX11, SOX12, SOX4, SOX5, SP1, SPARC, SPARCL1, SPART, SPATA2,
SPATS2, SPOCK2, SPOPL, SPPL3, SPRED2, SPRY4, SPRYD3, SPTBN1, SPTLC2, SPTY2D1, SQSTM1, SRCIN1, SRFBP1, SRGAP1, SRPK1, SRPRB, SRPX, SRRT, SRSF10, SRSF12, SRSF2, SRSF6, SRSF7, SRSF8, SRXN1,
SS18L1, SSH1, SSH2, SSU72, SSX2IP, ST3GAL1, ST3GAL2, ST8SIA2, STAG1, STARD4, STARD7, STAT3, STC1, STC2, STK11, STK17B, STK35, STK38, STK4, STK40, STMP1, STOM, STX12, STX17, STX3,
STX6, STXBP1, STYX, SUCO, SUDS3, SUGP2, SUN1, SUPT20H, SUSD6, SUZ12, SVIL, SVIP, SWI5, SYAP1, SYBU, SYDE1, SYK, SYNE2, SYNJ2, SYNJ2BP, SYNM, SYT1, SYT13, SYT16, TACC1,
TADA2B, TAGAP, TANC1, TANC2, TAOK1, TAOK2, TARDBP, TASOR, TAX1BP1, TBC1D13, TBC1D17, TBC1D2, TBC1D20, TBC1D2B, TBC1D9, TBCEL, TBL1X, TBL1XR1, TBX3, TCAIM, TCEAL1, TCF4, TCF7L1, TCIM, TEAD1,
TENT5C, TERF2IP, TES, TET1, TET2, TET3, TEX2, TFAP2C, TFAP4, TGFB1I1, TGFBR2, TGOLN2, THAP1, THAP2, THBS1, THEM4, THSD4, TIGAR, TIGD5, TIMM17A, TIMP2, TIMP3, TIPARP, TLCD3A, TLCD4,
TLE4, TLL1, TLNRD1, TLR7, TM2D2, TM9SF3, TMBIM6, TMCC1, TMED5, TMEM100, TMEM109, TMEM121B, TMEM123, TMEM127, TMEM131L, TMEM138, TMEM167A, TMEM168, TMEM170B, TMEM181, TMEM183A, TMEM245, TMEM25, TMEM267, TMEM43,
TMEM47, TMEM50A, TMEM50B, TMEM64, TMEM87B, TMEM9, TMEM9B, TMF1, TMOD2, TMOD3, TMPPE, TMT1A, TMTC2, TMX3, TNFAIP1, TNFRSF10B, TNFRSF10D, TNFRSF11B, TNFRSF19, TNFRSF21, TNFSF10, TNFSF11, TNKS2, TNPO1, TNRC18,
TNRC6A, TNRC6B, TNRC6C, TOB2, TOLLIP, TOM1L1, TOMM70, TOPORS, TP53INP1, TPPP, TPRG1L, TRAM2, TRAPPC10, TRAPPC14, TRAPPC4, TRERF1, TRIB1, TRIM22, TRIM23, TRIM37, TRIM44, TRIM6, TRIM71, TRIM8, TRIOBP,
TRIP10, TRIP11, TRIR, TRPS1, TSC1, TSC22D1, TSC22D2, TSEN2, TSG101, TSKU, TSPAN9, TSPYL2, TTC9, TTL, TTLL11, TTPAL, TTYH3, TUBB4A, TUBB4B, TUFM, TUSC2, TUSC3, TVP23B, TVP23C, TWF1,
TXLNA, TXNDC12, TXNDC9, TXNIP, U2SURP, UBA52, UBAP2L, UBC, UBE2B, UBE2F-SCLY, UBE2I, UBE2J1, UBE2K, UBE2Q2, UBE2W, UBE3C, UBN1, UBQLN4, UBR3, UBR5, UBTD2, UBXN2A, UBXN7, UCHL1, UEVLD,
UGCG, UGT8, UHMK1, ULK1, UNC5D, UNC93B1, UNK, UNKL, UQCC6, UQCRC1, URGCP, URI1, USF1, USF2, USF3, USP1, USP12, USP16, USP22, USP24, USP28, USP3, USP30, USP31, USP32,
USP34, USP46, USP53, USP6NL, VAMP3, VANGL1, VASH1, VCP, VCPKMT, VDAC1, VDR, VEGFA, VEZT, VGLL3, VHL, VLDLR, VMA12, VPS13B, VPS13C, VPS35, VPS50, VRK1, VWA1, WAC, WASF2,
WASF3, WBP4, WDFY2, WDFY3, WDR1, WDR20, WDR26, WDR33, WDR36, WDR37, WDR82, WDTC1, WEE1, WFS1, WIPF2, XPNPEP3, XPO6, XPO7, XPR1, XRCC2, XRCC6, XRN1, XRN2, XRRA1, YES1,
YIPF4, YME1L1, YOD1, YPEL5, YTHDF3, YWHAQ, YWHAZ, ZBED6, ZBTB10, ZBTB18, ZBTB20, ZBTB33, ZBTB34, ZBTB38, ZBTB4, ZBTB41, ZBTB43, ZBTB47, ZBTB5, ZBTB6, ZBTB7A, ZC3H11A, ZC3H12C, ZC3H14, ZCCHC24,
ZDHHC1, ZDHHC17, ZDHHC9, ZFHX3, ZFHX4, ZFP36L2, ZFP91, ZFPM2, ZFX, ZFYVE21, ZFYVE26, ZFYVE9, ZHX2, ZKSCAN1, ZKSCAN8, ZMYM2, ZMYND11, ZNF12, ZNF134, ZNF148, ZNF180, ZNF2, ZNF202, ZNF217, ZNF230,
ZNF236, ZNF239, ZNF250, ZNF260, ZNF264, ZNF317, ZNF320, ZNF326, ZNF367, ZNF385A, ZNF417, ZNF443, ZNF468, ZNF473, ZNF484, ZNF512B, ZNF532, ZNF543, ZNF587, ZNF597, ZNF606, ZNF622, ZNF626, ZNF627, ZNF696,
ZNF697, ZNF704, ZNF711, ZNF714, ZNF717, ZNF724, ZNF746, ZNF791, ZNF799, ZNF800, ZNF805, ZNF827, ZNFX1, ZNHIT6, ZNRF3, ZRANB1, ZSCAN29, ZSWIM4, ZXDA, ZXDB
